LRRC66 (Homo sapiens): relations recorded in curated interaction databases

LRRC66 interacts with ACOX1 (IntAct/BioGRID) [PMID 30021884]; APP (IntAct/BioGRID) [PMID 26960425]; RELA (BioGRID) [PMID 27609421].